# aortic valve disease 2

Organism: Homo sapiens
Source: Rat Genome Database disease ontology annotations
Evidence codes: IAGP association of genotype and phenotype; IEP expression pattern

A bicuspid aortic valve disease that has material basis in heterozygous mutation in the SMAD6 gene on chromosome 15q22.

Genes annotated directly (15):
- COL9A1 (collagen type IX alpha 1 chain): IAGP from ClinVar PMID:28492532
- NKX2-5 (NK2 homeobox 5): IAGP PMID:22179962; IAGP PMID:25438918
- BMP4 (bone morphogenetic protein 4): IAGP from ClinVar PMID:25741868
- SLC17A5 (solute carrier family 17 member 5): IAGP from ClinVar
- FTO (FTO alpha-ketoglutarate dependent dioxygenase): sexual dimorphism, IAGP PMID:26431034
- TRIO (trio Rho guanine nucleotide exchange factor): IAGP from ClinVar PMID:25741868
- COL4A1 (collagen type IV alpha 1 chain): IAGP from ClinVar PMID:19344236
- SMAD6 (SMAD family member 6): IAGP from ClinVar; IAGP from ClinVar PMID:16199547; IAGP from ClinVar PMID:17576681; 6 more | susceptibility, IAGP from OMIM
- ELN (elastin): IAGP from ClinVar PMID:10190538; IAGP from ClinVar PMID:28492532
- DMD (dystrophin): IAGP from ClinVar PMID:25741868
- LMNA (lamin A/C): IEP PMID:24560417
- IDUA (alpha-L-iduronidase): IAGP from ClinVar PMID:11735025
- TTN (titin): IAGP from ClinVar
- TBX5 (T-box transcription factor 5): IAGP from ClinVar PMID:10077612; IAGP from ClinVar PMID:11183182; IAGP from ClinVar PMID:12789647; 10 more
- MMP2 (matrix metallopeptidase 2): IEP PMID:23615040

Identifier: DOID:0080334
Synonyms: AOVD2; bicommissural aortic valve
Parent terms: is a autosomal dominant disease; is a bicuspid aortic valve disease
